Organism: Homo sapiens
Source: DisGeNET, all sources
Class: Neoplastic Process

Score below 0.1, mostly text-mined (6):
- CDKN2A (cyclin dependent kinase inhibitor 2A)
- FGFR1 (fibroblast growth factor receptor 1)
- MYB (MYB proto-oncogene, transcription factor)
- RPL39 (ribosomal protein L39)
- MIR93 (microRNA 93)
- H3P10 (H3 histone pseudogene 10)

Disease: Adenoid cystic carcinoma of lacrimal gland
UMLS: C0346340
